Colon CC20 PDB:201055 CC20 CRC65
Homo sapiens, Enrichr library ProteomicsDB 2020

Set type: proteins with high abundance in a cell line or tissue by mass spectrometry
Resource: https://www.proteomicsdb.org/

Genes (289):
WIPF2, RECQL5, PTPRE, MAT2B, ELP6, MANSC1, PLXNA2, MICAL2, SCAND1, KBTBD4, LDHA, SVIL, CTPS1, PIN1, HMGB2, FPGT, ATOX1, SLC35B3, PLIN3, FOXJ3, BARD1, SHB, HRAS, PKMYT1, ITSN1,
SMAD3, RANGAP1, HERC4, AHNAK, TMEM40, C5orf15, LPIN1, USP1, DNAL1, LTBR, ADAT1, IFITM3, ALKBH2, BIRC2, RPL36, GLS, GTF2IRD1, SPAG1, PLEK2, ATF7, IFT172, IGFBP7, CDC25C, KIAA1191, SIX5,
PRKD1, DCTN5, KIFAP3, EMD, AHNAK2, PPME1, KATNAL2, MRPL42, WRAP73, TXNDC9, ITGB6, ATN1, DYNC2H1, ARFRP1, STMN1, NUDT12, TTC12, POMGNT1, STXBP4, AFAP1L2, TTC28, CRIM1, SEC24B, LYST, ANKRD50,
ARHGAP39, SAP30L, PHF21A, IQGAP3, FZD6, FCER1G, WDR47, SDHAF2, TMEM259, ARL15, NDEL1, TXNDC17, ALG12, FAAP100, FMNL2, HABP4, CDC42BPA, MAPK8IP3, ATXN1L, TMEM161A, SNX7, MSRB3, PLCB4, TXNDC15, KDM6A,
NCAPH2, LAMB2, IFT57, MAPK7, SNX9, COMMD5, CHST14, KIRREL1, EXTL2, TMSB10, MYL6, ATF2, PPP1R13L, LIN54, KATNAL1, SLC39A10, TOM1L1, FBXL17, NF2, PARD3, ARHGEF35, COL18A1, BAD, BRAF, RGL2,
STEAP3, CRIPT, ERC1, ZBTB2, LRRC58, PHLDB1, DHX34, LRRC42, DNAJC25, SLCO4A1, MZT2B, TNRC6C, LIN37, HINT1, PRKAG2, CINP, POLE2, ERF, DFFA, ZNF579, ACSS2, FAM169A, PIGG, DCBLD2, PTRH1,
IRF2BPL, POLI, RABIF, NCEH1, ALKBH3, NABP2, LMTK2, PCMTD1, APBB1, TPCN1, ZFAND2B, P3H2, ID1, CPNE2, BCOR, RNF220, ANK2, SMYD2, BAP1, NEDD4, MAP3K6, DSTN, MBOAT1, RFXANK, CORO7,
RASAL2, WDR54, UNC13B, EXOC6, SMAD5, BOD1, THAP11, HMOX1, IL6ST, SEMA3C, TSLIG3C, DOCK7, SPA17, TNRC18, IKBIP, YAF2, DIP2A, SLC16A3, SLC35F2, SLFN11, PFKFB3, ACAT2, CEP78, AP3S1, CBFA2T2,
TRIP13, CD44, TRIO, MACF1, CDCP1, MRC2, AKAP12, RBMS2, DOCK4, MAPDA, RASSF7, PADI2, NTAN1, SEMA4B, SPDL1, UBE2B, CCDC88A, R3HDM4, ANKRD54, CAPZA1, ARHGEF5, RPL35, SPC24, SLC38A9, RAB3IP,
UBE2T, ARHGAP31, TP53BP2, KLHL11, REST, MTMR2, CASP8, TOMM34, LATS1, CHFR, SYNJ2, BCAR3, HOMER3, NIPA1, MYO9A, CDK17, MBTPS1, UGCG, OGFRL1, CLIC1, LARP6, YY1AP1, EPC1, LAMA5, RPS6KC1,
TRAM2, PTRHD1, VPS13B, FBXO11, KIF1C, CABP7, ZFYVE16, TBC1D22B, ALS2, TBX3, FKBP1A, EGFR, ABI2, NUP43, SPRY4, ALKBH7, SACS, SIK2, DYNC2I2, STARD13, STMN2, CD151, ITGA3, ARHGAP29, NFAT5,
TMX3, CTIF, DCAF6, TMSB4X, WWTR1, PROCR, KCTD9, MANBAL, KIF3B, CASZ1, ATP12A, SRGAP1, POFUT4, HJURP
